Gene list: PMC8563805-41598 2021 858 MOESM2 ESM.xlsx-Supplementary Info 7-Gene List 7 The List Of 52 Peak-Annotated Genes Shared With The TRAP Control Vs PARIS Wild Type Comparison ZNF746
Species: Homo sapiens
Database: Enrichr library Rummagene transcription factors
Study: PMC8563805
Set type: gene sets mined from supplementary tables of open-access papers
Resource: https://rummagene.com/

Genes (53):
- ADCY7 (adenylate cyclase 7)
- ADK (adenosine kinase)
- AKR7A2 (aldo-keto reductase family 7 member A2)
- AKR7A3 (aldo-keto reductase family 7 member A3)
- AKR7L (aldo-keto reductase family 7 like (gene/pseudogene))
- ALDH4A1 (aldehyde dehydrogenase 4 family member A1)
- APP (amyloid beta precursor protein)
- ARHGAP32 (Rho GTPase activating protein 32)
- ARIH1 (ariadne RBR E3 ubiquitin protein ligase 1)
- C1GALT1 (core 1 synthase, glycoprotein-N-acetylgalactosamine 3-beta-galactosyltransferase 1)
- CERCAM (cerebral endothelial cell adhesion molecule)
- CHL1 (cell adhesion molecule L1 like)
- CHST3 (carbohydrate sulfotransferase 3)
- CSAD (cysteine sulfinic acid decarboxylase)
- DNAJC4 (DnaJ heat shock protein family (Hsp40) member C4)
- DRC5 (dynein regulatory complex subunit 5)
- DSTN (destrin, actin depolymerizing factor)
- DYNLT1 (dynein light chain Tctex-type 1)
- EFHD1 (EF-hand domain family member D1)
- ELOVL1 (ELOVL fatty acid elongase 1)
- ELOVL2 (ELOVL fatty acid elongase 2)
- ELOVL4 (ELOVL fatty acid elongase 4)
- FASN (fatty acid synthase)
- FIBCD1 (fibrinogen C domain containing 1)
- G3BP1 (G3BP stress granule assembly factor 1)
- GPCPD1 (glycerophosphocholine phosphodiesterase 1)
- HS3ST5 (heparan sulfate-glucosamine 3-sulfotransferase 5)
- IDH3A (isocitrate dehydrogenase (NAD(+)) 3 catalytic subunit alpha)
- JADE2 (jade family PHD finger 2)
- JPT2 (Jupiter microtubule associated homolog 2)
- LRP2 (LDL receptor related protein 2)
- NAV1 (neuron navigator 1)
- NEURL1 (neuralized E3 ubiquitin protein ligase 1)
- NSD2 (nuclear receptor binding SET domain protein 2)
- OSBPL1A (oxysterol binding protein like 1A)
- OSER1 (oxidative stress responsive serine rich 1)
- PARD3 (par-3 family cell polarity regulator)
- PI4KA (phosphatidylinositol 4-kinase alpha)
- PLEKHH1 (pleckstrin homology, MyTH4 and FERM domain containing H1)
- PPIF (peptidylprolyl isomerase F)
- PPP1CA (protein phosphatase 1 catalytic subunit alpha)
- PSMA7 (proteasome 20S subunit alpha 7)
- REEP1 (receptor accessory protein 1)
- ROBO3 (roundabout guidance receptor 3)
- SLC25A10 (solute carrier family 25 member 10)
- SLC25A29 (solute carrier family 25 member 29)
- SYNE2 (spectrin repeat containing nuclear envelope protein 2)
- TIMCC (TIM double twin CX3C motif chaperone)
- TUBB6 (tubulin beta 6 class V)
- UBE2D1 (ubiquitin conjugating enzyme E2 D1)
- UBE2G1 (ubiquitin conjugating enzyme E2 G1)
- VAPA (VAMP associated protein A)
- VDAC1 (voltage dependent anion channel 1)
